Relations of Homo sapiens BHMT2 in MSigDB transcription factor motif sets, through Pathway Commons

BHMT2 has its expression controlled by SP1.